Curated Gene Ontology annotations of one organism
Evidence codes: ISS sequence or structural similarity

sarcoplasm (cellular component, GO:0016528)
- MB (Myoglobin): located in, ISS

removal of superoxide radicals (biological process, GO:0019430)
- MB: involved in, ISS

nitrite reductase activity (molecular function, GO:0098809)
- MB: enables, ISS

oxygen carrier activity (molecular function, GO:0005344)
- MB: enables, ISS

peroxidase activity (molecular function, GO:0004601)
- MB: enables, ISS

Organism: Lepilemur mustelinus
